GO term: FNIP-folliculin RagC/D GAP
Species: Gallus gallus
Database: Gene Ontology annotations
Description: A heterodimeric complex that functions as a GTPase-Activating Protein (GAP) Complex for members of the Rag family of GTPases. In the budding yeast, this complex contains Lst4 and Lst7, while the orthologous mammalian complex contains follicular (FLCN) and either follicular interacting protein 1 (FNIP1) or FNIP2.
Identifier: GO:1990877
Synonyms: BFC complex; FLCN-FNIP1 complex; FLCN-FNIP2 complex; FNIP-Folliculin RagC/D GAP complex; Lst4-Lst7 complex
Parent terms: is a GTPase activator complex
Aspect: cellular component
Evidence codes: IBA biological aspect of ancestor; IEA electronic annotation

Genes annotated directly (4):
- FLCN (folliculin): part of, IBA; IEA
- LAMTOR1 (late endosomal/lysosomal adaptor, MAPK and MTOR activator 1): part of, IEA
- FNIP2 (folliculin interacting protein 2): part of, IEA
- LAMTOR3 (late endosomal/lysosomal adaptor, MAPK and MTOR activator 3): part of, IEA
